Organism: Rattus norvegicus
Source: Gene Ontology annotations
Aspect: molecular function
Evidence codes: IBA biological aspect of ancestor; IEA electronic annotation; ISO sequence orthology

Genes annotated directly (2):
- Apoa5 (apolipoprotein A5): enables, ISO
- Reln (reelin): enables, IEA; IBA; ISO

Further genes annotated to more specific terms (28):
Ankra2, Ap2a1, Ap2m1, Apbb3, Apoa1, Apoa2, Apob, Apoc3, Apoe, Cltc, Clu, Crp, Dab2, Dkk1, Dnaja1, Hsp90b1, Lancl1, Ldlrap1, Lrp2, Lrpap1, Mesd, Mmp13, Nherf2, Pcsk9, Picalm,
Sacs, Snx17, Syt1

GO term: lipoprotein particle receptor binding
Binding to a lipoprotein particle receptor.
Identifier: GO:0070325
Parent terms: is a signaling receptor binding
Child terms with annotated genes: low-density lipoprotein particle receptor binding (26); very-low-density lipoprotein particle receptor binding (4); high-density lipoprotein particle receptor binding (3)
